Organism: Homo sapiens
Source: miEAA, NPInter mature

microRNAs (35):
hsa-miR-526b-3p, hsa-miR-1287-5p, hsa-miR-3127-5p, hsa-miR-1324, hsa-miR-519d-3p, hsa-miR-340-3p, hsa-miR-3120-3p, hsa-miR-507, hsa-miR-519b-3p, hsa-miR-298, hsa-miR-202-3p, hsa-miR-218-1-3p, hsa-miR-3163, hsa-miR-20b-3p, hsa-miR-33b-3p, hsa-miR-106b-3p, hsa-miR-555, hsa-miR-636, hsa-miR-129-2-3p, hsa-miR-450b-3p, hsa-miR-20a-3p, hsa-miR-93-3p, hsa-miR-586, hsa-miR-548u, hsa-miR-557,
hsa-miR-648, hsa-miR-519c-3p, hsa-miR-323a-3p, hsa-miR-410-3p, hsa-miR-33a-3p, hsa-miR-3115, hsa-miR-17-3p, hsa-miR-561-3p, hsa-miR-106a-3p, hsa-miR-519a-3p

microRNA set: PKD2
